Lung_not_cancer_Geraci01_4genes
Homo sapiens, GeneSigDB

SuppTable 3: Comparison of Vasoregulatory Genes Previously Shown to be Altered in PPH compared to the Present GeneChip Analysis

Tissue: Lung not cancer
Study organism: Human
Platform: affy_HuGeneFL
Source paper: PMID 11282888, SuppTable31

Genes (4):
PTGIS, ALOX5AP, EDN1, NOS3
